# positive regulation of lipopolysaccharide-mediated signaling pathway (GO:0031666)

Organism: Homo sapiens
Source: miEAA, GO Annotations indirect mature

microRNAs (185):
hsa-miR-101-3p hsa-miR-103a-3p hsa-miR-107 hsa-miR-1224-3p hsa-miR-1226-5p hsa-miR-124-3p hsa-miR-1250-3p hsa-miR-125a-3p hsa-miR-1262 hsa-miR-1268a hsa-miR-1268b hsa-miR-1277-5p hsa-miR-1288-5p hsa-miR-1343-3p hsa-miR-142-3p hsa-miR-149-3p hsa-miR-150-5p hsa-miR-15a-5p hsa-miR-15b-5p hsa-miR-16-5p hsa-miR-17-3p hsa-miR-181a-5p hsa-miR-185-5p hsa-miR-186-5p hsa-miR-190a-3p
hsa-miR-193b-3p hsa-miR-195-5p hsa-miR-1976 hsa-miR-203a-3p hsa-miR-21-5p hsa-miR-214-3p hsa-miR-214-5p hsa-miR-218-5p hsa-miR-22-3p hsa-miR-24-3p hsa-miR-25-3p hsa-miR-25-5p hsa-miR-3074-5p hsa-miR-30c-1-3p hsa-miR-30c-2-3p hsa-miR-3122 hsa-miR-3126-5p hsa-miR-3133 hsa-miR-3155a hsa-miR-3155b hsa-miR-3190-5p hsa-miR-32-5p hsa-miR-329-3p hsa-miR-335-5p hsa-miR-338-3p
hsa-miR-340-3p hsa-miR-3614-5p hsa-miR-3619-5p hsa-miR-362-3p hsa-miR-3622b-5p hsa-miR-363-3p hsa-miR-3652 hsa-miR-3663-5p hsa-miR-367-3p hsa-miR-371b-5p hsa-miR-375-3p hsa-miR-383-3p hsa-miR-3913-5p hsa-miR-3926 hsa-miR-3934-5p hsa-miR-3941 hsa-miR-3944-5p hsa-miR-424-5p hsa-miR-4284 hsa-miR-4291 hsa-miR-4306 hsa-miR-4325 hsa-miR-4430 hsa-miR-4433a-3p hsa-miR-4435
hsa-miR-4446-5p hsa-miR-4454 hsa-miR-4486 hsa-miR-4504 hsa-miR-4505 hsa-miR-450a-1-3p hsa-miR-4510 hsa-miR-4644 hsa-miR-4684-5p hsa-miR-4700-3p hsa-miR-4701-3p hsa-miR-4722-3p hsa-miR-4728-5p hsa-miR-4744 hsa-miR-4768-3p hsa-miR-4773 hsa-miR-4789-3p hsa-miR-4789-5p hsa-miR-4802-5p hsa-miR-484 hsa-miR-495-3p hsa-miR-497-5p hsa-miR-5011-5p hsa-miR-505-3p hsa-miR-508-5p
hsa-miR-5192 hsa-miR-5193 hsa-miR-5196-3p hsa-miR-548ac hsa-miR-548ae-3p hsa-miR-548ah-3p hsa-miR-548aj-3p hsa-miR-548am-3p hsa-miR-548aq-3p hsa-miR-548bb-3p hsa-miR-548d-3p hsa-miR-548h-3p hsa-miR-548j-3p hsa-miR-548q hsa-miR-548s hsa-miR-548x-3p hsa-miR-548z hsa-miR-5580-3p hsa-miR-5587-5p hsa-miR-5688 hsa-miR-5702 hsa-miR-5787 hsa-miR-582-5p hsa-miR-585-3p hsa-miR-603
hsa-miR-6089 hsa-miR-6127 hsa-miR-6129 hsa-miR-6130 hsa-miR-6131 hsa-miR-6133 hsa-miR-647 hsa-miR-6500-3p hsa-miR-6512-3p hsa-miR-6513-5p hsa-miR-6514-3p hsa-miR-6514-5p hsa-miR-655-5p hsa-miR-658 hsa-miR-660-3p hsa-miR-661 hsa-miR-6720-5p hsa-miR-6727-3p hsa-miR-6734-5p hsa-miR-6736-5p hsa-miR-6742-3p hsa-miR-6747-3p hsa-miR-6771-3p hsa-miR-6776-5p hsa-miR-6783-3p
hsa-miR-6785-5p hsa-miR-6788-5p hsa-miR-6799-5p hsa-miR-6801-5p hsa-miR-6807-5p hsa-miR-6811-3p hsa-miR-6821-5p hsa-miR-6827-3p hsa-miR-6828-5p hsa-miR-6834-5p hsa-miR-6838-5p hsa-miR-6842-3p hsa-miR-6843-3p hsa-miR-6847-3p hsa-miR-6848-3p hsa-miR-6849-3p hsa-miR-6875-5p hsa-miR-6883-5p hsa-miR-7106-5p hsa-miR-7112-5p hsa-miR-7152-5p hsa-miR-7156-3p hsa-miR-761 hsa-miR-764 hsa-miR-766-3p
hsa-miR-7703 hsa-miR-7977 hsa-miR-8076 hsa-miR-8083 hsa-miR-8485 hsa-miR-887-5p hsa-miR-922 hsa-miR-92a-3p hsa-miR-92b-3p hsa-miR-93-5p
